Organism: Mus musculus
Source: miEAA, miRWalk GO mature

microRNAs (22):
mmu-let-7b-5p, mmu-miR-124-3p, mmu-miR-149-5p, mmu-miR-15a-5p, mmu-miR-17-5p, mmu-miR-181a-5p, mmu-miR-190a-5p, mmu-miR-19b-3p, mmu-miR-205-5p, mmu-miR-223-3p, mmu-miR-24-3p, mmu-miR-25-3p, mmu-miR-26a-5p, mmu-miR-301b-3p, mmu-miR-30e-5p, mmu-miR-324-3p, mmu-miR-340-5p, mmu-miR-34b-5p, mmu-miR-425-5p, mmu-miR-541-5p, mmu-miR-7b-5p, mmu-miR-9-5p

microRNA set: GO0042391 regulation of membrane potential
